Gastric Mucosa-Associated Lymphoid Tissue Lymphoma
Homo sapiens, Harmonizome dataset DisGeNET Gene-Disease Associations

Link: https://www.disgenet.org/browser/0/1/0/C1333782
Set type: disease
Association: gene-disease associations curated from genetic association studies
Measurement: genetic association by data aggregation from genome-wide association and other genetic association studies

Genes (38):
- ACKR3 (atypical chemokine receptor 3)
- BCL10 (BCL10 immune signaling adaptor)
- BCL2 (BCL2 apoptosis regulator)
- BIRC3 (baculoviral IAP repeat containing 3)
- CD14 (CD14 molecule)
- CD28 (CD28 molecule)
- CDKN2A (cyclin dependent kinase inhibitor 2A)
- CTLA4 (cytotoxic T-lymphocyte associated protein 4)
- CXCR3 (C-X-C motif chemokine receptor 3)
- CXCR4 (C-X-C motif chemokine receptor 4)
- CYBB (cytochrome b-245 beta chain)
- EPCAM (epithelial cell adhesion molecule)
- EPHB2 (EPH receptor B2)
- FOXP1 (forkhead box P1)
- GSTP1 (glutathione S-transferase pi 1)
- HLA-DQA1 (major histocompatibility complex, class II, DQ alpha 1)
- HPGDS (hematopoietic prostaglandin D synthase)
- ICOS (inducible T cell costimulator)
- IGH (immunoglobulin heavy locus)
- IL1B (interleukin 1 beta)
- IL2 (interleukin 2)
- IL22 (interleukin 22)
- IL2RA (interleukin 2 receptor subunit alpha)
- ISG20 (interferon stimulated exonuclease gene 20)
- KRT20 (keratin 20)
- LILRB1 (leukocyte immunoglobulin like receptor B1)
- MALT1 (MALT1 paracaspase)
- MAPK1 (mitogen-activated protein kinase 1)
- MS4A1 (membrane spanning 4-domains A1)
- NOD2 (nucleotide binding oligomerization domain containing 2)
- PTPN11 (protein tyrosine phosphatase non-receptor type 11)
- S100A8 (S100 calcium binding protein A8)
- SMUG1 (single-strand-selective monofunctional uracil-DNA glycosylase 1)
- TAC1 (tachykinin precursor 1)
- TLR4 (toll like receptor 4)
- TNF (tumor necrosis factor)
- TNFSF13B (TNF superfamily member 13b)
- TP53 (tumor protein p53)
